Organism: Homo sapiens
Source: Harmonizome dataset HPO Gene-Disease Associations
Set type: phenotype
Association: gene-phenotype associations by mapping disease genes to disease phenotypes
Measurement: association by data aggregation

Genes (83):
AGPAT2, ALMS1, AMH, AMHR2, ANOS1, AR, AURKC, BLM, BMP15, BRAF, BSCL2, CATSPER1, CCDC39, CCDC40, CCDC8, CCNO, CFAP298, CFTR, CHD7, CHRM3, CTNS, CUL7, CYP19A1, DNAAF1, DNAAF3,
DNAAF4, DNAAF5, DNAI1, DNAI2, DUSP6, FEZF1, FGF17, FGF8, FGFR1, FLRT3, FOXL2, FSHR, GALT, GBA2, GOPC, H6PD, HESX1, HS6ST1, HSD17B3, IL17RD, KISS1R, KLHL10, LHB, LHCGR, MPLKIP,
NANOS1, NDN, NR3C1, NR5A1, NSMF, OBSL1, PGR, PNPLA6, PRLR, PROK2, PROKR2, PSMC3IP, PTPN11, RAF1, RNF216, RSPH1, SEMA3A, SEPTIN12, SNRPN, SOX10, SOX9, SPATA16, SPRY4, SRD5A2, SRY,
STUB1, TACR3, TBX3, TNXB, WDR11, WRN, ZMYND10, ZP1

Gene set: decreased fertility
Link: http://compbio.charite.de/hpoweb/showterm?id=HP:0000144
